Organism: Rattus norvegicus
Source: Rat Genome Database disease ontology annotations
Evidence codes: ISO sequence orthology

Genes annotated directly (1):
- Smarcd1 (SWI/SNF related BAF chromatin remodeling complex subunit D1): ISO from OMIM; ISO from ClinVar PMID:25741868

Disease: Coffin-Siris syndrome 11
A Coffin-Siris syndrome characterized by global developmental delay and impaired intellectual development associated with hypotonia, feeding difficulties, and variable dysmorphic features that has material basis in heterozygous mutation in the SMARCD1 gene on chromosome 12q13.12.
Identifier: DOID:0112372
Synonyms: CSS11
Parent terms: is a Coffin-Siris syndrome
